Organism: Caenorhabditis elegans
Source: WormEnrichr library Phenotypes WormBase 2018
Set type: genes associated with a phenotype

Genes (10):
- fbf-1 (Fem-3 mRNA-binding factor 1)
- fbf-2 (Fem-3 mRNA-binding factor 2)
- fem-1 (Sex-determining protein fem-1)
- fem-2 (Protein phosphatase fem-2)
- fem-3 (Sex-determination protein fem-3)
- fog-1 (RRM domain-containing protein)
- fog-3 (Anti-proliferative protein domain-containing protein)
- gld-1 (Female germline-specific tumor suppressor gld-1)
- nos-3 (Nanos-type domain-containing protein)
- tra-1 (Sex-determining transformer protein 1)

Gene list: feminization of XX and XO animals WBPhenotype:0000687
